hydrolase activity, acting on carbon-nitrogen (but not peptide) bonds, in linear amides
Saccharomyces cerevisiae S288C, Gene Ontology annotations

Catalysis of the hydrolysis of any non-peptide carbon-nitrogen bond in a linear amide.

Identifier: GO:0016811
Parent terms: is a hydrolase activity, acting on carbon-nitrogen (but not peptide) bonds
Child terms with annotated genes: peptide-N4-(N-acetyl-beta-glucosaminyl)asparagine amidase activity (2); N-acetylglucosaminylphosphatidylinositol deacetylase activity (1); allophanate hydrolase activity (1); amidase activity (7); arylformamidase activity (2); chitin deacetylase activity (2); glutaminase activity (8); N-acylsphingosine amidohydrolase activity (2); adenosine 5'-monophosphoramidase activity (1); omega-amidase activity (1); protein-N-terminal glutamine amidohydrolase activity (1); deaminated glutathione amidase activity (1); histone deacetylase activity, hydrolytic mechanism (5); protein asparagine deamidase activity (1)
Aspect: molecular function
Evidence codes: IDA direct assay; IEA electronic annotation

Genes annotated directly (2):
- NIT3 (putative hydrolase): enables, IDA (has input 2-oxoglutaramate) PMID:28373563; IEA
- NIT2 (deaminated glutathione amidase): enables, IEA

Further genes annotated to more specific terms (32):
HOS3 ASP3-3 YPC1 HOS2 SNO3 RPD3 CDA1 HIS7 ASP3-2 ASP3-4 DUR12 ASP1 HDA1 BNA3 RAD23 SNO2 BNA7 HOS1 PNG1 GPI12 SNO1 ASP3-1 AMD2 QNS1 YDC1
URA2 PNC1 CDA2 HNT1 HER2 CPA1 NTA1
